GO term: DNA replication
Species: Bos taurus
Database: Gene Ontology annotations
Description: The cellular metabolic process in which a cell duplicates one or more molecules of DNA. DNA replication begins when specific sequences, known as origins of replication, are recognized and bound by the origin recognition complex, and ends when the original DNA molecule has been completely duplicated and the copies topologically separated. The unit of replication usually corresponds to the genome of the cell, an organelle, or a virus. The template for replication can either be an existing DNA molecule or RNA.
Identifier: GO:0006260
Parent terms: is a DNA metabolic process
Child terms with annotated genes: DNA-templated DNA replication (96); DNA damage tolerance (25); DNA replication, removal of RNA primer (2); DNA synthesis involved in DNA replication (18)
Aspect: biological process
Evidence codes: IBA biological aspect of ancestor; IEA electronic annotation; ISS sequence or structural similarity

Genes annotated directly (7):
- DNA2 (DNA replication helicase/nuclease 2): involved in, IEA; ISS
- FEN1 (flap structure-specific endonuclease 1): involved in, IBA
- GRWD1 (glutamate rich WD repeat containing 1): involved in, ISS
- MCM7 (minichromosome maintenance complex component 7): involved in, IEA; ISS
- PCLAF (PCNA clamp associated factor): involved in, IEA; ISS
- RECQL5 (RecQ like helicase 5): involved in, IBA; IEA
- ZPR1 (ZPR1 zinc finger): acts upstream of or within positive effect, ISS | involved in, IEA

Genes annotated directly: involved in, IEA (53):
A0AAA9TRL7 AFG2B AIRIM ATR BLM CDC45 DONSON FYRD1 GINS1 GINS2 GINS3 GINS4 HELB KIN MCM10 MCM2 MCM3 MCM4 MCM5 MCM6 NFIA NFIC NFIX ORC2 ORC3
ORC4 ORC5 ORC6 POLA1 POLA2 POLD1 POLD2 POLD3 POLD4 POLE POLE2 POLG POLN POLQ RECQL RECQL4 RFC1 RFC2 RFC3 RFC4 RFC5 RPA1 RPA3 RTEL1 SLX4
TWNK WRN WRNIP1

Genes annotated directly: involved in, IEA; IBA (4):
A0A3Q1MFW6, A0A3Q1MGF7, SSBP1, TICRR

Shown not to apply (1):
- MCM9 (minichromosome maintenance 9 homologous recombination repair factor): involved in, ISS

Further genes annotated to more specific terms (72):
- RAD51C (RAD51 paralog C)
- WDR18 (WD repeat domain 18)
- CENPX (centromere protein X)
- AKTIP (AKT interacting protein)
- LIG1 (DNA ligase 1)
- ZBTB1 (zinc finger and BTB domain containing 1)
- CENPS (centromere protein S)
- POLG2 (DNA polymerase gamma 2, accessory subunit)
- FAAP20 (FA core complex associated protein 20)
- ATAD5 (ATPase family AAA domain containing 5)
- NBN (nibrin)
- CARM1 (coactivator associated arginine methyltransferase 1)
- SMARCAL1 (SWI/SNF related, matrix associated, actin dependent regulator of chromatin, subfamily a like 1)
- CDT1 (chromatin licensing and DNA replication factor 1)
- EME1 (essential meiotic structure-specific endonuclease 1)
- RAD51 (RAD51 recombinase)
- POLB (DNA polymerase beta)
- BRCA2 (BRCA2 DNA repair associated)
- TOPBP1 (DNA topoisomerase II binding protein 1)
- SAMHD1 (SAM and HD domain containing deoxynucleoside triphosphate triphosphohydrolase 1)
- SPRTN (SprT-like N-terminal domain)
- BOD1L1 (biorientation of chromosomes in cell division 1 like 1)
- EXD2 (exonuclease 3'-5' domain containing 2)
- POLI (DNA polymerase iota)
- RAD50 (RAD50 double strand break repair protein)
- ZRANB3 (zinc finger RANBP2-type containing 3)
- NOC3L (NOC3 like DNA replication regulator)
- PRIM1 (DNA primase subunit 1)
- F6R8Z4
- UBE2V1 (ubiquitin conjugating enzyme E2 V1)
- OOEP (oocyte expressed protein)
- REV3L (REV3 like, DNA directed polymerase zeta catalytic subunit)
- REV1 (REV1 DNA directed polymerase)
- MMS22L (MMS22 like, DNA repair protein)
- PRIMPOL (primase and DNA directed polymerase)
- RAD18 (RAD18 E3 ubiquitin protein ligase)
- MSH2 (mutS homolog 2)
- ATRX (ATRX chromatin remodeler)
- PCNA (proliferating cell nuclear antigen)
- PARP1 (poly(ADP-ribose) polymerase 1)
- TIMELESS (timeless circadian regulator)
- MUS81 (MUS81 structure-specific endonuclease subunit)
- VCP (valosin containing protein)
- HLTF (helicase like transcription factor)
- CDK9 (cyclin dependent kinase 9)
- MAD2L2 (mitotic arrest deficient 2 like 2)
- UBE2N (ubiquitin conjugating enzyme E2 N)
- RRM1 (ribonucleotide reductase catalytic subunit M1)
- PRIM2 (DNA primase subunit 2)
- ORC1 (origin recognition complex subunit 1)
- TONSL (tonsoku like, DNA repair protein)
- UBE2V2 (ubiquitin conjugating enzyme E2 V2)
- RFWD3 (ring finger and WD repeat domain 3)
- BRCA1 (BRCA1 DNA repair associated)
- POLE3 (DNA polymerase epsilon 3, accessory subunit)
- TIPIN (TIMELESS interacting protein)
- FAM111B (FAM111 trypsin like peptidase B)
- WDHD1 (WD repeat and HMG-box DNA binding protein 1)
- FANCM (FA complementation group M)
- POLE4 (DNA polymerase epsilon 4, accessory subunit)
- FBH1 (F-box DNA helicase 1)
- ASF1A (anti-silencing function 1A histone chaperone)
- EME2 (essential meiotic structure-specific endonuclease subunit 2)
- GEN1 (GEN1 Holliday junction 5' flap endonuclease)
- MCMBP (minichromosome maintenance complex binding protein)
- POLH (DNA polymerase eta)
- EXO1 (exonuclease 1)
- DTL (denticleless E3 ubiquitin protein ligase homolog)
- ETAA1 (ETAA1 activator of ATR kinase)
- PARP10 (poly(ADP-ribose) polymerase family member 10)
- RNASEH2A (ribonuclease H2 subunit A)
- CDC6 (cell division cycle 6)
